# RS-17053

Organism: Homo sapiens
Source: Probes & Drugs

Targets (16):
- ADRA1A (adrenoceptor alpha 1A): antagonist; biochemical pActivity 8.8
- ADRA1B (adrenoceptor alpha 1B): biochemical pActivity 7.3
- ADRA1D (adrenoceptor alpha 1D): antagonist; biochemical pActivity 7.3
- ALOX15 (arachidonate 15-lipoxygenase): biochemical pActivity 4.9
- CYP1A2 (cytochrome P450 family 1 subfamily A member 2): biochemical pActivity 4.9
- CYP2C19 (cytochrome P450 family 2 subfamily C member 19): biochemical pActivity 5.7
- CYP2D6 (cytochrome P450 family 2 subfamily D member 6 (gene/pseudogene)): biochemical pActivity 7.0
- CYP3A4 (cytochrome P450 family 3 subfamily A member 4): biochemical pActivity 4.8
- FFP: biochemical pActivity 4.45
- KMT2A (lysine methyltransferase 2A): biochemical pActivity 5.45
- LEF: biochemical pActivity 4.5
- MAPK1 (mitogen-activated protein kinase 1): biochemical pActivity 4.4
- MAPT (microtubule associated protein tau): biochemical pActivity 4.7
- MEN1 (menin 1): biochemical pActivity 5.45
- RORC (RAR related orphan receptor C): biochemical pActivity 4.85
- TP53 (tumor protein p53): biochemical pActivity 4.5
